Transcription factor: SIX3 (SIX homeobox 3)
Species: Homo sapiens
Database: ChEA3 tissue library, colon
Content: genes co-expressed with the factor in samples of this tissue

Co-expressed genes (300):
APOC1P1 ZCWPW2 SLC25A48 RP11-617J18.1 RP11-64C12.3 WIPF3 RPL31P11 RP11-38O23.4 SLITRK4 PLD5 SHOX PIGB PATE2 KRT222 NEUROD1 GAPDHP72 RFTN1P1 RPSAP48 MRLN SPATA17 LCTL FTLP6 ZNF578 GBP1P1 RPS11P6
WBP2NL PHACTR3 GSTT4 MTHFD2P1 CHIAP2 AARD MDS2 ACTG1P9 RP11-820K3.3 RPL31P28 RP11-791G16.2 RPL29P25 RP11-354K4.1 HDAC1P2 B3GAT2 ATP8B5P RNF168 LETM2 GPR26 KRT8P10 RP3-499B10.3 ATAD3C AP003068.18 RPL21P127 NACA4P
FGF12 ENAM SLC19A4P PCDHGA10 DRC7 CTC-543D15.1 HSP90AA5P AC005281.1 RP11-484L7.1 PDILT CRPPA RGR CFAP68 PDE11A RP11-809N15.3 ZIK1P1 MIXL1 AC000367.1 KRT18P40 STPG2 KCNA7 LRRC69 ATP1B4 RP11-24B13.2 METTL6
DOCK8-AS1 GJD4 ASMT SFT2D3 SLITRK5 YWHAQP5 C12orf60 YWHAEP7 TECRL AL365202.1 SYT14 RNF222 KB-1396H2.2 RP11-310N16.1 MRPL42 ACTBP7 PDZD7 FBXO36 RP11-113I24.1 ABCB5 TFAP4 RP1-34L19.1 RP5-961K14.2 FAM124A BTBD7P1
SCRG1 PINLYP GRK7 SLIRP-OT1 RP11-624J6.2 EIF3LP3 LINC02898 C9orf85 CFAP299 CFAP107 RP1-217P22.2 MORF4 PATE4 GLRA3 NIFKP4 ZNF333 CATSPER2P1 UQCRHL PPP5D1P APOOP5 TSPYL3 RIC3 ZNF90P1 SRSF12 SLC25A21
TMPRSS11B STARD6 RP11-234N17.1 LCMT2 ZNHIT3 LLNLF-187D8.1 TMEM266 OR6M1 RPL3P3 CFAP221 RP11-597G23.1 RP5-928E24.4 EIF3EP2 RP11-574M7.1 FAM9C CACNA1A CHRNB4 VENTXP4 GTF2H5 SLC22A11 LRRC36 GJD2 STRC CYP1A2 SLC1A6
PLEKHD1 CIROZ ABRA RP11-400G3.3 MTCO3P21 RP11-1084J3.1 ZKSCAN3 ARL5C EFCAB5 RNFT2 NEK5 GTF2IP11 RP11-444E17.6 HEPACAM RP11-459A10.1 RPS4XP5 BSND IGBP1P4 RP11-346I3.2 VWA5B1 CCDC40 CFAP251 LIN52 SLC24A2 ZNF626
GRM6 RP5-859M6.1 CYLC2 RP11-762H8.2 RP11-462B18.1 MSANTD1 RP11-266L9.1 SIGLEC15 ZNF429 A2ML1 RPS5P7 KIF6 RP11-226E21.4 RP11-760D2.7 ANKRD30B C2orf81 SCYL3 PXMP4 MYL10 RP5-828K20.1 PLA2G4D DNAH11 TRPM8 RP5-994D16.11 RP11-358L22.2
CA14 RP11-402K9.1 RPL12P12 AC074019.2 ADAM29 FABP5P3 RP11-119F7.3 CRB1 RP5-1198O20.5 OPRM1 SNTG1 TCF23 ZIM3 PRRG3 DMBT1L1 ZNF268 TOGARAM2 SLC29A4 AOX2P INTS4P1 CTB-167G5.6 CXADRP3 RP11-685B14.1 AMD1P4 SULT1C5P
DRC12 CNDP1 SLC36A3 MCF2L2 CCDC157 PRLHR C1orf146 TRPM1 RP11-447H19.1 NPM1P46 TMEM213 ZNF99 ATP1A4 CCDC38 RP11-483G21.3 ZMAT5 CTD-2062F14.2 CEP41 DNAAF6 KAT7 GDF5-AS1 RPL5P5 CLLU1 SRARP CTD-2311M21.2
WDR93 PKD1L2 RD3 SLC30A8 ZNF546 RPS3AP29 RP11-2J18.1 RP11-350D17.3 RP11-583F2.1 RP11-886H22.1 BMPR1B RP11-627K11.1 MYO15A ZNF780A NTRK3 TMEM40 RP11-1016B18.1 ZNF285 RP11-217O12.1 PCDHB1 RP11-231P20.2 DELEC1 TEX35 ZNF385D KCNH5
AC008132.13 SPATA6L NPM1P40 ZNF716 PCDHA9 CDH12 AP006285.1 AP006285.2 KCTD19 MORN3 AGBL1 RP11-111M22.2 FBXO15 SPATA31C1 LMOD3 CCL16 ASZ1 CACNB4 FAM161A CEACAM22P ARGFXP2 GYG2P1 CFAP52 GTF2IP7 HYAL4
